# MP_ABNORMAL_EGG_CYLINDER_MORPHOLOGY

Organism: Mus musculus
Source: MSigDB 2026.2.Mm, Mammalian Phenotype Ontology

any structural anomaly in the transient cup-like structure of the epiblast that consists of a single layer of embryonic cells

Members (94):
Mars2 Rab11a Brca1 Kdm1a Zic3 Paxip1 Timm22 Ndufs8 Cops5 Hlcs Med28 Flcn Actr8 Eomes Ccdc93 Ddx59 Clpx Smad4 Cops2 Dsp Mtpap Rps27 Ndufa9 Rack1 Sall4
Sepsecs Fgf4 Exosc1 Bmpr2 Ap2s1 Taf13 Htt Mtx2 Ramac Hars2 Nup54 Ndufa11 Tomm70a Ncapg2 Bcs1l Ext2 Acvr1b Borcs6 Isca1 B4gat1 Fgfr1 Fgfr2 Snrnp40 Cenpo Tsix
Dolk Wdr25 Eipr1 2310011J03Rik Lims1 Mrpl3 Yy1 Pkm Sox2 Mrpl22 Nle1 Ipo11 Mrpl41 Rbbp8 Dmbt1 Pold3 Mettl3 Mob4 Smad2 Tpk1 Supv3l1 Hhex Prmt1 Ccdc59 Mrpl44
Skic3 Apc Lhx1 Sdhaf2 Ylpm1 Glrx3 Ska2 Fktn Arfrp1 Mrps18c Efl1 Washc4 Smarcc1 Uqcr10 Dab2 Nsd1 Vps41 Fastkd5 Bptf

Exact source: MP:0003085
